# N-acetylgalactosamine 4-sulfate 6-O-sulfotransferase activity (GO:0050659)

Organism: Mus musculus
Source: miEAA, GO Annotations indirect mature

microRNAs (9):
mmu-miR-3081-3p mmu-miR-3104-3p mmu-miR-340-5p mmu-miR-466f-3p mmu-miR-466l-3p mmu-miR-466q mmu-miR-467f mmu-miR-669c-3p mmu-miR-9-5p
